Organism: Drosophila melanogaster
Source: Gene Ontology annotations
Aspect: molecular function
Evidence codes: IBA biological aspect of ancestor; IDA direct assay; IEA electronic annotation

Genes annotated directly (1):
- Pu (Punch): enables, IDA PMID:16966327; IDA PMID:3080426; IDA PMID:3136053; IEA; 1 more

GO term: GTP cyclohydrolase I activity
Catalysis of the reaction: GTP + H2O = 7,8-dihydroneopterin 3'-triphosphate + formate + H+.
Identifier: GO:0003934
Parent terms: is a GTP cyclohydrolase activity
